Curated Gene Ontology annotations of one organism
Evidence codes: ISS sequence or structural similarity

G protein-coupled receptor signaling pathway (biological process, GO:0007186)
- CGA (Glycoprotein hormones alpha chain): involved in, ISS

positive regulation of steroid biosynthetic process (biological process, GO:0010893)
- CGA: involved in, ISS

regulation of signaling receptor activity (biological process, GO:0010469)
- CGA: involved in, ISS

removal of superoxide radicals (biological process, GO:0019430)
- MB (Myoglobin): involved in, ISS

follicle-stimulating hormone activity (molecular function, GO:0016913)
- CGA: enables, ISS

nitrite reductase activity (molecular function, GO:0098809)
- MB: enables, ISS

oxygen carrier activity (molecular function, GO:0005344)
- MB: enables, ISS

peroxidase activity (molecular function, GO:0004601)
- MB: enables, ISS

extracellular region (cellular component, GO:0005576)
- CGA: located in, ISS

follicle-stimulating hormone complex (cellular component, GO:0016914)
- CGA: part of, ISS

sarcoplasm (cellular component, GO:0016528)
- MB: located in, ISS

Organism: Equus quagga burchellii
